Organism: Homo sapiens
Source: miEAA, miRTarBase mature

microRNAs (1):
hsa-miR-335-5p

microRNA set: ACSS2
